# ZNF519 (zinc finger protein 519)

Organism: Homo sapiens
Source: ChEA3 tissue library, hematopoietic
Content: genes co-expressed with the factor in samples of this tissue

Co-expressed genes (300):
FAM228B, SYTL2, RP11-536C10.3, IGHVII-30-43, CHST12, ADAMTSL3, MIPOL1, CCDC90B, SLC35E3, ZNF471, CYP3A5, RPAP2, ZBTB8B, FGF13, SAG, C2orf81, KIAA1328, CSPG4P12, INTU, HYAL4, TMEM266, EFCAB3, ARL10, FRK, RDH16,
LTO1, CACNG8, SLC14A2, SSTR2, WTIP, PLPP2, AMN1, TNFRSF9, PKD1L2, ZNF554, NUBPL, NEGR1, GSDMA, ADAMTS4, GPR157, ZFR2, GEMIN6, TLCD2, CCDC30, MRPS5, ERBB2, KCNH6, AC156455.2, SCD5, RP11-111M22.2,
VGLL3, INSL6, CHAF1B, C4orf36, SHISA9, ABCA9, MYORG, CNDP1, RP11-153I24.5, SLC25A53, TRIM73, NR1I3, CDC20B, FAM221A, NOPCHAP1, CACNA1A, PDE6A, RBM22P2, ZNF429, RP11-551L14.4, PDP2, RP11-286N22.8, ETFBKMT, MGAT4C, UNC80,
RP11-333E13.4, CYP46A1, ZSWIM1, RIMS2, KIF6, EVI5, TRABD2A, SERAC1, HAMP, CCDC125, PCDHA4, CA5A, GPR85, ADGRF1, RP11-325O24.2, SH2D3A, EMP2, DSG3, GRIK2, ZNF382, GFOD2, ARPIN, DISP2, COLEC12, ASPA,
TFPI, RP11-310N16.1, MPLKIP, CDKL5, LINC02898, IRAK2, CFAP221, LIMK1, DACT3, ARHGAP28, PEX26, TNFRSF19, TMEM212, KIR3DX1, TEX9, PKNOX1, STOML1, CIROZ, SCN3B, MOBP, GADL1, SBSPON, ZNF43, FBXO15, RP11-606M12.1,
CLN5, WFDC1, C15orf40, RP11-570L14.1, STK3, NME7, LRMDA, ZNF716, FOXK1, SLC22A25, SLC46A1, RILPL1, NUDT9, TSPAN10, IL1RAP, WDPCP, ATCAY, OPHN1, SCRG1, FBXO48, AACS, ACOT11, CFAP54, RP5-1000K24.2, KCNV1,
WNT9B, PNLIPRP1, PDE4C, DENND2A, SOX13, KLRD1, CATSPERG, TMEM192, SLC52A1, ZNF556, CHST6, ELOC, MYO15A, RP11-217O12.1, TRIM4, INO80C, TSLIG3C, GP2, NALCN, TOGARAM2, GREB1, KCNJ5, DCP1A, NUGGC, NKAP,
SHCBP1L, ZNF70, KCNG4, ABCC9, SRRM4, KCNJ6, DAPK2, BMPR1A, DHFR2, DMKN, ADGRG2, ZC3H11D, ZDHHC24, IFT22, PROSER3, ZC3H12D, CYP4F11, SERPINA10, BCAS4, PTPN3, LIPG, IYD, ZNF383, AC005086.3, SPATA6L,
GJC1, C5AR2, OPA3, MARVELD3, CPLANE1, KB-1980E6.2, HSD17B2, ZNF774, CP, PCDHB1, SCN11A, C2orf80, ZNF200, MRPS17P1, KYNU, HSD17B1, SLC25A16, STPG1, DRAXIN, ZFAT, FARP1, MCF2L2, TSPAN19, ZNF674, SLC34A2,
TRIM72, HES2, MAPK13, TRIM16L, TRHDE, CCNB3P1, SULT1B1, TSKU, CTB-159G17.3, CMC2, MDS2, EFCAB12, MORC4, ZNF793, GHR, KIFC3, DIPK2B, HINFP, IGHVII-28-2, SUSD5, DRC12, SYNPO2L, CYP27C1, TACC2, GLB1L3,
ZNF385C, MYO10, GNRHR2, OPRD1, RAB11FIP4, FBXL18, GALR1, ABAT, NOS1, CYP2B6, USHBP1, PSPN, FBLIM1, SUMF1, AP4S1, COPS7B, NXN, NPFFR1, GCNT3, SLC27A5, ZFP14, HNRNPA1P54, RP1-27O5.3, KIAA2012, SULT1C4,
ZNF506, SPIRE2, ITIH5, RP11-10O17.1, RP11-270M14.1, RP11-12A20.7, CYP3A43, ADCY2, HCAR1, RP5-1063M23.3, STAP2, SLC26A11, TATDN3, ZNF283, KCNE4, ZNF37A, RIPPLY3, C8orf34, RP1L1, MOCS3, SLC4A8, DNAAF1, ZNF843, L2HGDH, PTPN14
